Organism: Homo sapiens
Source: DisGeNET, all sources
Class: Finding

Score 0.1 to 0.3 (46):
- ABCA1 (ATP binding cassette subfamily A member 1)
- AIRE (autoimmune regulator)
- ARSB (arylsulfatase B)
- STS (steroid sulfatase)
- ERCC8 (ERCC excision repair 8, CSA ubiquitin ligase complex subunit)
- DDB2 (damage specific DNA binding protein 2)
- ERCC2 (ERCC excision repair 2, TFIIH core complex helicase subunit)
- ERCC3 (ERCC excision repair 3, TFIIH core complex helicase subunit)
- ERCC4 (ERCC excision repair 4, endonuclease catalytic subunit)
- ERCC5 (ERCC excision repair 5, endonuclease)
- ERCC6 (ERCC excision repair 6, chromatin remodeling factor)
- FOXE3 (forkhead box E3)
- GALNS (galactosamine (N-acetyl)-6-sulfatase)
- GBA1 (glucosylceramidase beta 1)
- GLB1 (galactosidase beta 1)
- IDUA (alpha-L-iduronidase)
- LCAT (lecithin-cholesterol acyltransferase)
- LIFR (LIF receptor subunit alpha)
- NAGA (alpha-N-acetylgalactosaminidase)
- NDP (norrin cystine knot growth factor NDP)
- NTRK1 (neurotrophic receptor tyrosine kinase 1)
- PAX6 (paired box 6)
- PEX1 (peroxisomal biogenesis factor 1)
- PITX3 (paired like homeodomain 3)
- POLA1 (DNA polymerase alpha 1, catalytic subunit)
- CTSA (cathepsin A)
- PEX2 (peroxisomal biogenesis factor 2)
- PEX5 (peroxisomal biogenesis factor 5)
- SC5D (sterol-C5-desaturase)
- TRAPPC2 (trafficking protein particle complex subunit 2)
- TGFBI (transforming growth factor beta induced)
- WT1 (WT1 transcription factor)
- XPA (XPA, DNA damage recognition and repair factor)
- XPC (XPC complex subunit, DNA damage recognition and repair factor)
- B4GAT1 (beta-1,4-glucuronyltransferase 1)
- SMARCAL1 (SNF2 related chromatin remodeling annealing helicase 1)
- MBTPS2 (membrane bound transcription factor peptidase, site 2)
- RAB23 (RAB23, member RAS oncogene family)
- POMGNT1 (protein O-linked mannose N-acetylglucosaminyltransferase 1 (beta 1,2-))
- MCOLN1 (mucolipin TRP cation channel 1)
- GNPTAB (N-acetylglucosamine-1-phosphate transferase subunits alpha and beta)
- SLC4A11 (solute carrier family 4 member 11)
- GNPTG (N-acetylglucosamine-1-phosphate transferase subunit gamma)
- WDR73 (WD repeat domain 73)
- NLRP3 (NLR family pyrin domain containing 3)
- ESCO2 (establishment of sister chromatid cohesion N-acetyltransferase 2)

Disease: Corneal stromal opacities
UMLS: C0423250
